Organism: Saccharomyces cerevisiae
Source: YeastEnrichr library PPI Hubs BioGRID 2018
Set type: interaction partners of the named gene

Genes (52):
ACH1, ADE5, ASF1, ATP3, BRR2, CDC9, CEP70, CMR1, CPA2, CRM1, CTF18, CTF4, CTF8, DHH1, DSN1, ECO1, ELG1, GIS2, HEF3, HHF1, HHF2, HHT1, HHT2, HTA2, IMD3,
IVY1, MDH2, MMS4, MPS3, MUS81, NAB2, NMD2, NTG1, PGM2, PMP1, POL30, RAD24, RFC1, RFC3, RFC4, RFC5, ROM2, RPC82, RPS0B, RVB1, RVB2, SBP1, SRP1, SSB2, VAC8,
VAM6, YTA7

Set: RFC2
